Set: LINC02092
Species: Homo sapiens
Database: Enrichr library lncHUB lncRNA Co-Expression
Set type: genes whose expression correlates most with the named gene across public RNA-seq samples
Resource: https://amp.pharm.mssm.edu/lnchub/

Genes (100):
- A1BG (alpha-1-B glycoprotein)
- A1CF (APOBEC1 complementation factor)
- AADAC (arylacetamide deacetylase)
- ABCG5 (ATP binding cassette subfamily G member 5)
- ABCG8 (ATP binding cassette subfamily G member 8)
- ABHD1 (abhydrolase domain containing 1)
- ADH1A (alcohol dehydrogenase 1A (class I), alpha polypeptide)
- ADH4 (alcohol dehydrogenase 4 (class II), pi polypeptide)
- ADH6 (alcohol dehydrogenase 6 (class V))
- AFMID (arylformamidase)
- AGMO (alkylglycerol monooxygenase)
- AHSG (alpha 2-HS glycoprotein)
- AKR1C4 (aldo-keto reductase family 1 member C4)
- ALB (albumin)
- AMBP (alpha-1-microglobulin/bikunin precursor)
- ANG (angiogenin)
- ANGPTL3 (angiopoietin like 3)
- AOX1 (aldehyde oxidase 1)
- APCS (amyloid P component, serum)
- APOA2 (apolipoprotein A2)
- APOB (apolipoprotein B)
- APOC1 (apolipoprotein C1)
- APOC2 (apolipoprotein C2)
- APOC4 (apolipoprotein C4)
- APOC4-APOC2 (APOC4-APOC2 readthrough (NMD candidate))
- APOH (apolipoprotein H)
- APOM (apolipoprotein M)
- AQP9 (aquaporin 9)
- ASGR1 (asialoglycoprotein receptor 1)
- ASGR2 (asialoglycoprotein receptor 2)
- C4BPB (complement component 4 binding protein beta)
- CA5A (carbonic anhydrase 5A)
- CCL15 (C-C motif chemokine ligand 15)
- CCL16 (C-C motif chemokine ligand 16)
- CDO1 (cysteine dioxygenase type 1)
- CHST13 (carbohydrate sulfotransferase 13)
- CPB2 (carboxypeptidase B2)
- CPN1 (carboxypeptidase N subunit 1)
- CPN2 (carboxypeptidase N subunit 2)
- CYP2C9 (cytochrome P450 family 2 subfamily C member 9)
- CYP2D6 (cytochrome P450 family 2 subfamily D member 6 (gene/pseudogene))
- CYP2E1 (cytochrome P450 family 2 subfamily E member 1)
- CYP3A43 (cytochrome P450 family 3 subfamily A member 43)
- CYP8B1 (cytochrome P450 family 8 subfamily B member 1)
- F10 (coagulation factor X)
- F12 (coagulation factor XII)
- F2 (coagulation factor II, thrombin)
- F7 (coagulation factor VII)
- FOXA2 (forkhead box A2)
- FOXA3 (forkhead box A3)
- FUOM (fucose mutarotase)
- GALK1 (galactokinase 1)
- GALR3 (galanin receptor 3)
- GALT (galactose-1-phosphate uridylyltransferase)
- GLYCTK (glycerate kinase)
- HAO1 (hydroxyacid oxidase 1)
- HCN3 (hyperpolarization activated cyclic nucleotide gated potassium channel 3)
- HGD (homogentisate 1,2-dioxygenase)
- HJV (hemojuvelin BMP co-receptor)
- HSPB9 (heat shock protein family B (small) member 9)
- ITIH1 (inter-alpha-trypsin inhibitor heavy chain 1)
- ITIH3 (inter-alpha-trypsin inhibitor heavy chain 3)
- LEAP2 (liver enriched antimicrobial peptide 2)
- LECT2 (leukocyte cell derived chemotaxin 2)
- MAT1A (methionine adenosyltransferase 1A)
- MLXIPL (MLX interacting protein like)
- MST1 (macrophage stimulating 1)
- MSTN (myostatin)
- MTTP (microsomal triglyceride transfer protein)
- NADK2 (NAD kinase 2, mitochondrial)
- NR1I3 (nuclear receptor subfamily 1 group I member 3)
- NUGGC (nuclear GTPase, germinal center associated)
- OR14A16 (olfactory receptor family 14 subfamily A member 16)
- OTC (ornithine transcarbamylase)
- PAGE4 (PAGE family member 4)
- PAQR9 (progestin and adipoQ receptor family member 9)
- PCYT2 (phosphate cytidylyltransferase 2, ethanolamine)
- PLA2G12B (phospholipase A2 group XIIB)
- PRAP1 (proline rich acidic protein 1)
- PROC (protein C, inactivator of coagulation factors Va and VIIIa)
- RBP4 (retinol binding protein 4)
- RTP3 (receptor transporter protein 3)
- SERPINA1 (serpin family A member 1)
- SERPINA10 (serpin family A member 10)
- SERPINA4 (serpin family A member 4)
- SERPINC1 (serpin family C member 1)
- SERPIND1 (serpin family D member 1)
- SLC10A5 (solute carrier family 10 member 5)
- SLC17A2 (solute carrier family 17 member 2)
- SLC22A9 (solute carrier family 22 member 9)
- SLC27A5 (solute carrier family 27 member 5)
- SLC2A2 (solute carrier family 2 member 2)
- SLC30A10 (solute carrier family 30 member 10)
- SMLR1 (small leucine rich protein 1)
- SOAT2 (sterol O-acyltransferase 2)
- TF (transferrin)
- THPO (thrombopoietin)
- TST (thiosulfate sulfurtransferase)
- UGT2B10 (UDP glucuronosyltransferase family 2 member B10)
- ZNF511-PRAP1 (ZNF511-PRAP1 readthrough)
